GO term: pantothenate:sodium symporter activity
Species: Gallus gallus
Database: Gene Ontology annotations
Description: Enables the transfer of a solute or solutes from one side of a membrane to the other according to the reaction: pantothenate(out) + Na+(out) = pantothenate(in) + Na+(in).
Identifier: GO:0015498
Parent terms: is a modified amino acid transmembrane transporter activity; is a monocarboxylate:sodium symporter activity
Aspect: molecular function
Evidence codes: IEA electronic annotation

Genes annotated directly (1):
- SLC5A6 (solute carrier family 5 member 6): enables, IEA
